microRNA set: Ddx20
Species: Mus musculus
Database: miEAA, NPInter mature

microRNAs (5):
- mmu-miR-212-3p
- mmu-miR-448-3p
- mmu-miR-582-3p
- mmu-miR-669h-3p
- mmu-miR-669k-3p
